# Dapppa

Organism: Caenorhabditis elegans
Source: Alliance of Genome Resources curated wild-type expression

Embryonic cell of pedigree Dapppa.

Genes expressed here (3):
- fkh-2 (Forkhead box protein fkh-2): (Nematoda Life Stage, in situ reporter) PMID:11044397
- hlh-1 (Myoblast determination protein 1 homolog): (Nematoda Life Stage, RNA in situ) PMID:7607073
- pha-1 (F-box domain-containing protein;FTH domain-containing protein): (Nematoda Life Stage, in situ reporter) PMID:7607088

Identifier: WBbt:0006274
Parent terms: is a body wall muscle cell from D lineage; is a embryonic cell; is a DML muscle
